Chelon auratus: curated Gene Ontology annotations
Source: UniProt-GOA
Evidence codes: ISS sequence or structural similarity

G protein-coupled opsin signaling pathway (biological process, GO:0016056)
- rho (Rhodopsin): involved in, ISS

absorption of visible light (biological process, GO:0016038)
- rho: involved in, ISS

transducin-mediated opsin signaling pathway (biological process, GO:0141190)
- rho: involved in, ISS

11-cis retinal binding (molecular function, GO:0005502)
- rho: enables, ISS

G protein-coupled photoreceptor activity (molecular function, GO:0008020)
- rho: enables, ISS

actin filament binding (molecular function, GO:0051015)
- P84335 (Tropomyosin alpha-1 chain): enables, ISS

identical protein binding (molecular function, GO:0042802)
- P84335: enables, ISS

protein heterodimerization activity (molecular function, GO:0046982)
- P84335: enables, ISS

protein homodimerization activity (molecular function, GO:0042803)
- P84335: enables, ISS

actin cytoskeleton (cellular component, GO:0015629)
- P84335: located in, ISS

cytoplasm (cellular component, GO:0005737)
- C1JCT5 (GTPase KRas): located in, ISS

membrane (cellular component, GO:0016020)
- rho: located in, ISS

photoreceptor disc membrane (cellular component, GO:0097381)
- rho: located in, ISS

plasma membrane (cellular component, GO:0005886)
- C1JCT5: located in, ISS
- rho: located in, ISS
